Organism: Homo sapiens
Source: ChEA3 tissue library, skin
Content: genes co-expressed with the factor in samples of this tissue

Co-expressed genes (300):
SSRP1, HNRNPAB, FKBP4, NOLC1, STIP1, FEN1, MCM4, PPM1G, CDCA5, HDGF, EIF5A, RCC1, TOMM40, PRPF19, CCT2, JPT2, C1QBP, NCAPD2, SNRPB, LMNB2, ENO1, PES1, NUDC, TRIP13, CCDC86,
TUBA1B, CDC6, PSME3, TCOF1, NOP2, PAICS, GOT2, RRS1, NOC2L, RUVBL1, MCM7, TUBA1C, TACC3, NCAPH, MCM10, SNRPA, CDC20, ALYREF, CSE1L, MYBL2, CENPH, CCT7, MCM2, TRAP1, U2AF2,
CTPS1, TUBB4B, PLK1, GRWD1, KIFC1, RUVBL2, FBL, MCM5, PGAM5, CDC45, NUCLEOLIN, PTGES3, WDR5, RACGAP1, FOXM1, HNRNPM, RAN, DHFR, PKMYT1, WBP11, AK2, SUV39H1, TUFM, PPIA, NUP93,
DTL, ASF1B, PPIH, PTBP1, SRSF9, MTHFD1, CDC25A, CCT5, HNRNPL, NUP188, POLD1, CS, TIMELESS, ORC1, LAS1L, TPX2, BCL2L12, YBX1, MTA2, KARS1, GLO1, DDX54, CDCA4, CHTF18, BTF3,
POLA2, UBE2S, LYAR, RFWD3, HSPD1, MDC1, LMNB1, BOP1, PSMD3, NDC1, RUMY2, KHSRP, NSUN2, LIG1, CEP55, PCNA, VARS1, CBX1, TSR1, CCNA2, RFC3, ANP32A, RPA1, HNRNPA1, SF3B4,
RECQL4, WDR77, THOC3, CCT3, CCT6A, NONO, TEAD4, PSMD2, MCIDAS, TTLL12, RRM2, JPT1, SMC1A, MCM3, SERBP1, FANCI, AATF, MRTO4, TEDC2, CCT4, PRMT1, SACK1D, TCF19, MAPRE1, TRIM28,
CDK4, THOP1, SRSF1, XRCC6, TUBB, HSP90AB1, UBE2M, HASPIN, RFC5, ILF2, USP10, EFTUD2, RPL6, DNAJC11, ERH, RP11-423H2.1, TCP1, DCLRE1B, HSPE1, PAQR4, AURKB, NCAPG2, AHCY, TPM3, SIGMAR1,
ELAC2, DAZAP1, SENP3, TUBG1, SF3A1, NETO2, SRRT, TWNK, XPO5, RRP1B, ATAD3A, DEPDC1B, PDSS1, SUPT16H, GTF2H4, SAMD1, KIF11, NPM1, PRMT5, PHB1, NOL6, TFDP1, DUT, RANGAP1, HNRNPD,
CDCA7, IMMT, CFL1, TYMS, ILF3, PFDN6, CCHCR1, PFN1, RNPS1, KPNB1, USP5, HNRNPUL1, CHERP, ANP32B, CYCS, H2AX, RPSA, DEK, RUMY4, UNG, MCMBP, SLC25A10, KIF4A, PGAM1, PPAN,
PKM, SMARCD1, TROAP, SF3A2, PRPF4, LSM4, DARS2, SF3B3, ARF3, GAPDH, GAR1, HMMR, MCM6, CDT1, ERCC6L, E2F4, ACD, GEMIN4, GPATCH4, PDAP1, VDAC1, YWHAH, RNASEH2A, ADRM1, MAGOH,
PINX1, KHDRBS1, IMPDH2, EIF3C, HNRNPF, UBQLN4, GINS1, UCK2, UBE2I, TMPO, ZMYND19, PRIM1, SF3B2, ZC3H18, FARSA, DYNC2I2, TMPOP2, PELP1, POLDIP2, CAD, DSCC1, SLC25A22, RP13-685P2.7, BUB1B, RRP7A,
CACYBP, RP11-564D11.3, SPAG5, INCENP, CDCA8, LRRC59, SART1, RBM8A, PFAS, DHX9, ESPL1, UQCRFS1, NOC4L, MFN2, DCAF15, HNRNPA2B1, HNRNPC, RNF167, UHRF1, PRPS1, CEP85, PLK4, DNAJA3, PSMC3, USP39

Transcription factor: PA2G4 (proliferation-associated 2G4)
